GO term: glycerophosphoinositol inositolphosphodiesterase activity
Species: Gallus gallus
Database: Gene Ontology annotations
Description: Catalysis of the reaction: H2O + 1-(sn-glycero-3-phospho)-1D-myoinositol = 1D-myo-inositol 1-phosphate + glycerol.
Identifier: GO:0047394
Synonyms: 1,2-cyclic-inositol-phosphate phosphodiesterase activity
Parent terms: is a phosphoric diester hydrolase activity
Aspect: molecular function
Evidence codes: IEA electronic annotation

Genes annotated directly (1):
- GDPD2 (glycerophosphodiester phosphodiesterase domain containing 2): enables, IEA
